Organism: Sus scrofa
Source: Gene Ontology annotations
Aspect: molecular function
Evidence codes: IBA biological aspect of ancestor; IEA electronic annotation

Genes annotated directly (1):
- AGL: enables, IEA; IBA

GO term: 4-alpha-glucanotransferase activity
Catalysis of the transfer of a segment of a (1->4)-alpha-D-glucan to a new 4-position in an acceptor, which may be glucose or (1->4)-alpha-D-glucan.
Identifier: GO:0004134
Parent terms: is a hexosyltransferase activity
